# HOPS complex

Organism: Gallus gallus
Source: Gene Ontology annotations
Aspect: cellular component
Evidence codes: IBA biological aspect of ancestor; IEA electronic annotation

A multimeric protein complex that associates with the vacuolar membrane, late endosomal (multivesicular body) and lysosomal membranes. HOPS is a tethering complex involved in vesicle fusion.

Genes annotated directly (2):
- VPS33B (VPS33B late endosome and lysosome associated): part of, IEA
- VPS33A (VPS33A core subunit of CORVET and HOPS): part of, IEA

Genes annotated directly: colocalizes with, IEA (4):
- HOOK3 (hook microtubule tethering protein 3)
- AKTIP (AKT interacting protein)
- STX17 (syntaxin 17)
- HOOK1 (hook microtubule tethering protein 1)

Genes annotated directly: part of, IBA; IEA (4):
- VPS18 (VPS18 core subunit of CORVET and HOPS complexes)
- VPS16 (VPS16 core subunit of CORVET and HOPS complexes)
- VPS41 (VPS41 subunit of HOPS complex)
- VPS11 (VPS11 core subunit of CORVET and HOPS complexes)

Identifier: GO:0030897
Parent terms: is a membrane protein complex; is a vesicle tethering complex
Child terms with annotated genes: vacuolar HOPS complex (1)
